ABprppppa
Caenorhabditis elegans, WormBase anatomy annotations

embryonic cell

Identifier: WBbt:0006055
Parent terms: is a embryonic cell

Genes expressed here (6):
- ten-1 (EGF-like domain-containing protein;Teneurin-1;Tox-GHH domain-containing protein): WBPaper00025239
- egl-18 (Putative transcription factor egl-18): WBPaper00004833
- mab-5 (Homeobox protein mab-5): WBPaper00001639
- elt-6 (Transcription factor elt-6): WBPaper00040986; WBPaper00004833
- hcp-3 (Histone H3-like centromeric protein hcp-3): uncertain, WBPaper00005281
- hlh-2 (Helix-loop-helix protein hlh-2): WBPaper00002826

Genes expressed here: WBPaper00040986 (27):
C25D7.10, C50F7.5, cdc-5L, ceh-21, ceh-36, ceh-41, ceh-43, cep-1, dhhc-10, dpl-1, eef-1A.1, egl-27, fkh-4, gadr-1, hmg-1.2, hnd-1, lin-26, mir-57, myrf-2, nfyb-1, nhr-67, pbrm-1, saeg-2, sdz-28, sma-9,
sup-37, swsn-7
